Organism: Homo sapiens
Source: Alliance of Genome Resources disease annotations
Evidence codes: IAGP association of genotype and phenotype; IEA electronic annotation

Associated genes (1):
- FAN1 (FANCD2 and FANCI associated nuclease 1): implicated, IAGP | implicated via orthology, IEA based on Fan1 (Mmu)

Disease: karyomegalic interstitial nephritis
An interstitial nephritis characterized by nephritis, interstitial fibrosis, and enlarged and atypical tubular epithelial cell nuclei that has material basis in homozygous or compound heterozygous mutation in the FAN1 gene on chromosome 15q13.3.
Identifier: DOID:0060911
Synonyms: FAN1-RELATED CONDITION; KIN; KMIN
Parent terms: is a autosomal recessive disease; is a interstitial nephritis
